3',4'-Dimethoxyflavone
Homo sapiens, DSigDB

Evidence: PubChem bioassay activity

Targets (3):
- KAT2A (lysine acetyltransferase 2A): Potency 35.4813 uM
- TDP1 (tyrosyl-DNA phosphodiesterase 1): Potency 14.581 uM
- CYP3A4 (cytochrome P450 family 3 subfamily A member 4): Potency 7.9433 uM
